# methylammonium transmembrane transport

Organism: Bos taurus
Source: Gene Ontology annotations
Aspect: biological process
Evidence codes: IEA electronic annotation; ISS sequence or structural similarity

The process in which methylammonium is transported across a membrane.

Genes annotated directly (2):
- RHAG (Rh associated glycoprotein): involved in, ISS
- AQP8 (aquaporin 8): involved in, IEA

Identifier: GO:0072489
Synonyms: methylammonium membrane transport
Parent terms: is a methylammonium transport; is a transmembrane transport
